resistance to chemicals: decreased (hydrogen chloride, pH 2.6))
Saccharomyces cerevisiae S288C, Saccharomyces Genome Database phenotype annotations

Parent terms: is a resistance to chemicals: decreased

Genes whose perturbation gives this phenotype (173):
- SSD1: null, systematic mutation set PMID:16911514
- SKM1: null, systematic mutation set PMID:16911514
- GUP1 (O-acyltransferase): null, systematic mutation set PMID:16911514
- CSF1: null, systematic mutation set PMID:16911514
- BST1: null, systematic mutation set PMID:16911514
- YOR331C: null, systematic mutation set PMID:16911514
- ERG2: null, systematic mutation set PMID:16911514
- DID4: null, systematic mutation set PMID:16911514
- ECM7: null, systematic mutation set PMID:16911514
- VPS20: null, systematic mutation set PMID:16911514
- YCL007C: null, systematic mutation set PMID:16911514
- CTK1: null, systematic mutation set PMID:16911514
- ROT2 (glucan 1,3-alpha-glucosidase ROT2): null, systematic mutation set PMID:16911514
- RGD1 (GTPase-activating protein RGD1): null, systematic mutation set PMID:16911514
- HTL1: null, systematic mutation set PMID:16911514
- VMA7: null, systematic mutation set PMID:16911514
- EAP1: null, systematic mutation set PMID:16911514
- RPP1A: null, systematic mutation set PMID:16911514
- VPS61: null, systematic mutation set PMID:16911514
- RPL13B: null, systematic mutation set PMID:16911514
- DHH1: null, systematic mutation set PMID:16911514
- RNR1: null, systematic mutation set PMID:16911514
- CHC1: null, systematic mutation set PMID:16911514
- DCW1: null, systematic mutation set PMID:16911514
- CLC1: null, systematic mutation set PMID:16911514
- VPS17: null, systematic mutation set PMID:16911514
- PEP5: null, systematic mutation set PMID:16911514
- YGR064W: null, systematic mutation set PMID:16911514
- BEM2: null, systematic mutation set PMID:16911514
- ROX3: null, systematic mutation set PMID:16911514
- VPS25: null, systematic mutation set PMID:16911514
- CDC10: null, systematic mutation set PMID:16911514
- KRE6: null, systematic mutation set PMID:16911514
- CWH41: null, systematic mutation set PMID:16911514
- YBL083C: null, systematic mutation set PMID:16911514
- SNF7: null, systematic mutation set PMID:16911514
- HUR1: null, systematic mutation set PMID:16911514
- VMA13: null, systematic mutation set PMID:16911514
- TPD3: null, systematic mutation set PMID:16911514
- BCK1: null, systematic mutation set PMID:16911514
- THR1: null, systematic mutation set PMID:16911514
- VPS5: null, systematic mutation set PMID:16911514
- VPH2: null, systematic mutation set PMID:16911514
- TRK1: null, systematic mutation set PMID:16911514
- VMA16: null, systematic mutation set PMID:16911514
- PAT1: null, systematic mutation set PMID:16911514
- ERG6: null, systematic mutation set PMID:16911514
- GAL11: null, systematic mutation set PMID:16911514
- VMA8: null, systematic mutation set PMID:16911514
- PEP8: null, systematic mutation set PMID:16911514
- SMI1 (Smi1p): null, systematic mutation set PMID:16911514
- VPS34 (phosphatidylinositol 3-kinase VPS34): null, systematic mutation set PMID:16911514
- VPS65: null, systematic mutation set PMID:16911514
- YML094C-A: null, systematic mutation set PMID:16911514
- SHE4: null, systematic mutation set PMID:16911514
- SAC1: null, systematic mutation set PMID:16911514
- ALG5: null, systematic mutation set PMID:16911514
- OCH1: null, systematic mutation set PMID:16911514
- SUR1: null, systematic mutation set PMID:16911514
- VPS51: null, systematic mutation set PMID:16911514
- ATG14: null, systematic mutation set PMID:16911514
- SIT4: null, systematic mutation set PMID:16911514
- VMA10: null, systematic mutation set PMID:16911514
- HOM2: null, systematic mutation set PMID:16911514
- ARO2: null, systematic mutation set PMID:16911514
- IES6: null, systematic mutation set PMID:16911514
- VPS29: null, systematic mutation set PMID:16911514
- GLY1: null, systematic mutation set PMID:16911514
- YKR041W: null, systematic mutation set PMID:16911514
- YDR442W: null, systematic mutation set PMID:16911514
- FYV6: null, systematic mutation set PMID:16911514
- THP1: null, systematic mutation set PMID:16911514
- CSG2: null, systematic mutation set PMID:16911514
- HPR1: null, systematic mutation set PMID:16911514
- SRV2: null, systematic mutation set PMID:16911514
- ARO1: null, systematic mutation set PMID:16911514
- RBL2: null, systematic mutation set PMID:16911514
- RIC1: null, systematic mutation set PMID:16911514
- TRS65: null, systematic mutation set PMID:16911514
- PER1 (Per1p): null, systematic mutation set PMID:16911514
- MTQ2: null, systematic mutation set PMID:16911514
- SLA2: null, systematic mutation set PMID:16911514
- KCS1: null, systematic mutation set PMID:16911514
- FYV8: null, systematic mutation set PMID:16911514
- RPB4: null, systematic mutation set PMID:16911514
- CDC40: null, systematic mutation set PMID:16911514
- KEX1: null, systematic mutation set PMID:16911514
- VMA5: null, systematic mutation set PMID:16911514
- ERG3 (C-5 sterol desaturase): null, systematic mutation set PMID:16911514
- TLG2: null, systematic mutation set PMID:16911514
- HSL1: null, systematic mutation set PMID:16911514
- ILV1: null, systematic mutation set PMID:16911514
- ALG6 (dolichyl-P-Glc:Man(9)GlcNAc(2)-PP-dolichol alpha-1,3-glucosyltransferase): null, systematic mutation set PMID:16911514
- ALG3: null, systematic mutation set PMID:16911514
- VPS24: null, systematic mutation set PMID:16911514
- TAF14 (TATA-binding protein-associated factor TAF14): null, systematic mutation set PMID:16911514
- CNB1: null, systematic mutation set PMID:16911514
- PEP3: null, systematic mutation set PMID:16911514
- VMA4: null, systematic mutation set PMID:16911514
- MCK1: null, systematic mutation set PMID:16911514
- VMA3: null, systematic mutation set PMID:16911514
- VPS45: null, systematic mutation set PMID:16911514
- NBP2: null, systematic mutation set PMID:16911514
- GET2: null, systematic mutation set PMID:16911514
- ALG8: null, systematic mutation set PMID:16911514
- CCR4: null, systematic mutation set PMID:16911514
- HFI1: null, systematic mutation set PMID:16911514
- FUR4: null, systematic mutation set PMID:16911514
- CTK3: null, systematic mutation set PMID:16911514
- VMA21: null, systematic mutation set PMID:16911514
- RGP1: null, systematic mutation set PMID:16911514
- MID1: null, systematic mutation set PMID:16911514
- SPT20: null, systematic mutation set PMID:16911514
- FLC1: null, systematic mutation set PMID:16911514
- PAF1: null, systematic mutation set PMID:16911514
- CCS1 (copper chaperone CCS1): null, systematic mutation set PMID:16911514
- ERG28: null, systematic mutation set PMID:16911514
- SPC72: null, systematic mutation set PMID:16911514
- POP2: null, systematic mutation set PMID:16911514
- VMA2: null, systematic mutation set PMID:16911514
- DRS2: null, systematic mutation set PMID:16911514
- GYP1: null, systematic mutation set PMID:16911514
- CCH1: null, systematic mutation set PMID:16911514
- SCP160: null, systematic mutation set PMID:16911514
- ERG4: null, systematic mutation set PMID:16911514
- RPL20B: null, systematic mutation set PMID:16911514
- PBS2: null, systematic mutation set PMID:16911514
- THR4: null, systematic mutation set PMID:16911514
- HOG1: null, systematic mutation set PMID:16911514
- PEP7: null, systematic mutation set PMID:16911514
- SSK1: null, systematic mutation set PMID:16911514
- VMA1: null, systematic mutation set PMID:16911514
- YGL007C-A: null, systematic mutation set PMID:16911514
- MDY2: null, systematic mutation set PMID:16911514
- VPS15: null, systematic mutation set PMID:16911514
- VPS1: null, systematic mutation set PMID:16911514
- GON7: null, systematic mutation set PMID:16911514
- VPS3: null, systematic mutation set PMID:16911514
- CAX4: null, systematic mutation set PMID:16911514
- HHY1: null, systematic mutation set PMID:16911514
- KRE1: null, systematic mutation set PMID:16911514
- STO1: null, systematic mutation set PMID:16911514
- SPT4: null, systematic mutation set PMID:16911514
- TIF3: null, systematic mutation set PMID:16911514
- MOT2: null, systematic mutation set PMID:16911514
- REF2: null, systematic mutation set PMID:16911514
- RNY1: null, systematic mutation set PMID:16911514
- SLT2: null, systematic mutation set PMID:16911514
- SSK2: null, systematic mutation set PMID:16911514
- VPS9: null, systematic mutation set PMID:16911514
- TYR1: null, systematic mutation set PMID:16911514
- SOD1: null, systematic mutation set PMID:16911514
- GAS1: null, systematic mutation set PMID:16911514
- VPS16: null, systematic mutation set PMID:16911514
- BRP1: null, systematic mutation set PMID:16911514
- HOM3: null, systematic mutation set PMID:16911514
- YEL045C: null, systematic mutation set PMID:16911514
- ARG82: null, systematic mutation set PMID:16911514
- RLM1: null, systematic mutation set PMID:16911514
- ERG24: null, systematic mutation set PMID:16911514
- SPT3: null, systematic mutation set PMID:16911514
- OST4: null, systematic mutation set PMID:16911514
- BUD32: null, systematic mutation set PMID:16911514
- VMA11: null, systematic mutation set PMID:16911514
- NPL6: null, systematic mutation set PMID:16911514
- VMA6: null, systematic mutation set PMID:16911514
- DEF1: null, systematic mutation set PMID:16911514
- ASC1: null, systematic mutation set PMID:16911514
- OPI6: null, systematic mutation set PMID:16911514
- DIE2: null, systematic mutation set PMID:16911514
- ICS3: null, systematic mutation set PMID:16911514
- BDF1: null, systematic mutation set PMID:16911514
- VAM10: null, systematic mutation set PMID:16911514
